Set: Hypoxia and p53 in the cardiovascular system
Species: Homo sapiens
Database: Enrichr library BioPlanet 2019
Set type: genes taking part in a curated pathway
Resource: https://tripod.nih.gov/bioplanet/

Genes (23):
ABCB1, AKT1, ATM, BAX, CDKN1A, DNAJB1, DNAJB1P1, EP300, FHL2, GADD45A, HIC1, HIF1A, HSP90AA1, HSPA1A, IGFBP3, MAPK8, MDM2, NFKBIB, NQO1, RPA1, TAF1, TP53, UBE2A
